sodium channel complex
Homo sapiens, Harmonizome dataset COMPARTMENTS Curated Protein Localization Evidence Scores

An ion channel complex through which sodium ions pass. (Gene Ontology, GO_0034706)

Set type: cellular component
Association: protein-cellular component associations by integrating evidence from manual literature curation
Measurement: association by literature curation

Genes (17):
- SCN4B (sodium voltage-gated channel beta subunit 4)
- SCNN1B (sodium channel epithelial 1 subunit beta)
- SCNN1A (sodium channel epithelial 1 subunit alpha)
- SCN2B (sodium voltage-gated channel beta subunit 2)
- SCNN1G (sodium channel epithelial 1 subunit gamma)
- SCN10A (sodium voltage-gated channel alpha subunit 10)
- SCN2A (sodium voltage-gated channel alpha subunit 2)
- SCN5A (sodium voltage-gated channel alpha subunit 5)
- SCN8A (sodium voltage-gated channel alpha subunit 8)
- SCN3B (sodium voltage-gated channel beta subunit 3)
- SCN1B (sodium voltage-gated channel beta subunit 1)
- SCN3A (sodium voltage-gated channel alpha subunit 3)
- SCN11A (sodium voltage-gated channel alpha subunit 11)
- SCN9A (sodium voltage-gated channel alpha subunit 9)
- SCN4A (sodium voltage-gated channel alpha subunit 4)
- SCN1A (sodium voltage-gated channel alpha subunit 1)
- SCN7A (sodium voltage-gated channel alpha subunit 7)
